Curated Gene Ontology annotations of one organism
Evidence codes: IDA direct assay; ISS sequence or structural similarity

Ragulator complex (cellular component, GO:0071986)
- lamtor3 (Ragulator complex protein LAMTOR3): part of, ISS

chromatin (cellular component, GO:0000785)
- tgm2 (Protein-glutamine gamma-glutamyltransferase 2): located in, ISS

chromosome (cellular component, GO:0005694)
- tgm2: located in, ISS

cytoplasm (cellular component, GO:0005737)
- rpl24 (Large ribosomal subunit protein eL24): located in, ISS
- cse1l (Exportin-2): located in, ISS
- rps19 (Small ribosomal subunit protein eS19): located in, ISS

cytoskeleton (cellular component, GO:0005856)
- G9FYP1 (Beta-actin): located in, ISS

cytosol (cellular component, GO:0005829)
- tgm2: located in, ISS

dense body (cellular component, GO:0097433)
- G9FYP1: located in, ISS

extracellular region (cellular component, GO:0005576)
- gnrh3 (Progonadoliberin-3): located in, ISS
- gnrh1 (Progonadoliberin-1): located in, ISS

focal adhesion (cellular component, GO:0005925)
- G9FYP1: located in, ISS

late endosome membrane (cellular component, GO:0031902)
- lamtor3: located in, ISS

lysosomal membrane (cellular component, GO:0005765)
- lamtor3: is active in, ISS

mitochondrial inner membrane (cellular component, GO:0005743)
- mt-cyb (Cytochrome b): located in, ISS

mitochondrion (cellular component, GO:0005739)
- tgm2: located in, ISS

nucleus (cellular component, GO:0005634)
- esr1 (Estrogen receptor): located in, ISS
- cse1l: located in, ISS
- rps19: located in, ISS
- tgm2: located in, ISS

plasma membrane (cellular component, GO:0005886)
- G9FYP1: located in, ISS
- tgm2: located in, ISS

bone development (biological process, GO:0060348)
- tgm2: involved in, ISS

cellular response to amino acid stimulus (biological process, GO:0071230)
- lamtor3: involved in, ISS

cellular response to dopamine (biological process, GO:1903351)
- tgm2: involved in, ISS

cellular response to serotonin (biological process, GO:1904015)
- tgm2: involved in, ISS

defense response (biological process, GO:0006952)
- P83547 (Chrysophsin-3): involved in, IDA PMID:12581207
- P83546 (Chrysophsin-2): involved in, IDA PMID:12581207
- P83545 (Chrysophsin-1): involved in, IDA PMID:12581207

defense response to Gram-negative bacterium (biological process, GO:0050829)
- P83547: involved in, IDA PMID:12581207
- P83546: involved in, IDA PMID:12581207
- P83545: involved in, IDA PMID:12581207

defense response to Gram-positive bacterium (biological process, GO:0050830)
- P83547: involved in, IDA PMID:12581207
- P83546: involved in, IDA PMID:12581207
- P83545: involved in, IDA PMID:12581207

hemolysis in another organism (biological process, GO:0044179)
- P83547: involved in, IDA in interaction with taxon 9606 PMID:12581207
- P83546: involved in, IDA in interaction with taxon 9606 PMID:12581207
- P83545: involved in, IDA in interaction with taxon 9606 PMID:12581207

intracellular protein localization (biological process, GO:0008104)
- lamtor3: involved in, ISS

phospholipase C-activating G protein-coupled receptor signaling pathway (biological process, GO:0007200)
- tgm2: involved in, ISS

positive regulation of TOR signaling (biological process, GO:0032008)
- lamtor3: involved in, ISS

positive regulation of TORC1 signaling (biological process, GO:1904263)
- lamtor3: involved in, ISS

positive regulation of apoptotic process (biological process, GO:0043065)
- tgm2: involved in, ISS

positive regulation of small GTPase mediated signal transduction (biological process, GO:0051057)
- tgm2: involved in, ISS

protein homooligomerization (biological process, GO:0051260)
- tgm2: involved in, ISS

regulation of apoptotic cell clearance (biological process, GO:2000425)
- tgm2: involved in, ISS

regulation of apoptotic process (biological process, GO:0042981)
- tgm2: involved in, ISS

GTP binding (molecular function, GO:0005525)
- tgm2: enables, ISS

GTPase activator activity (molecular function, GO:0005096)
- tgm2: enables, ISS

calcium ion binding (molecular function, GO:0005509)
- tgm2: enables, ISS

guanyl-nucleotide exchange factor activity (molecular function, GO:0005085)
- lamtor3: contributes to, ISS

histone dopaminyltransferase activity (molecular function, GO:0120297)
- tgm2: enables, ISS

histone serotonyltransferase activity (molecular function, GO:0120295)
- tgm2: enables, ISS

molecular adaptor activity (molecular function, GO:0060090)
- lamtor3: contributes to, ISS

peptide dopaminyltransferase activity (molecular function, GO:0120296)
- tgm2: enables, ISS

peptide histaminyltransferase activity (molecular function, GO:0120299)
- tgm2: enables, ISS

peptide noradrenalinyltransferase activity (molecular function, GO:0120298)
- tgm2: enables, ISS

peptide serotonyltransferase activity (molecular function, GO:0120294)
- tgm2: enables, ISS

protein-glutamine gamma-glutamyltransferase activity (molecular function, GO:0003810)
- tgm2: enables, ISS

protein-glutamine glutaminase activity (molecular function, GO:0050568)
- tgm2: enables, ISS

Organism: Pagrus major
